nucleoside transmembrane transporter activity
Homo sapiens, Harmonizome dataset GO Molecular Function Annotations 2023

Catalysis of the transfer of a nucleoside, a nucleobase linked to either beta-D-ribofuranose (ribonucleoside) or 2-deoxy-beta-D-ribofuranose, (a deoxyribonucleotide) from one side of a membrane to the other. (Gene Ontology, GO_0005337)

Link: http://amigo.geneontology.org/amigo/term/GO:0005337
Set type: molecular function
Association: gene-molecular function associations from curated gene annotations
Measurement: association by literature curation

Genes (9):
- SLC22A1 (solute carrier family 22 member 1)
- SLC22A2 (solute carrier family 22 member 2)
- SLC28A1 (solute carrier family 28 member 1)
- SLC28A2 (solute carrier family 28 member 2)
- SLC28A3 (solute carrier family 28 member 3)
- SLC29A1 (solute carrier family 29 member 1 (Augustine blood group))
- SLC29A2 (solute carrier family 29 member 2)
- SLC29A3 (solute carrier family 29 member 3)
- SLC29A4 (solute carrier family 29 member 4)
